Organism: Homo sapiens
Source: Harmonizome dataset HuGE Navigator Gene-Phenotype Associations
Set type: phenotype
Association: gene-phenotype associations by automated GWAS curation
Measurement: genetic association by text-mining

Genes (23):
- DNMT3B (DNA methyltransferase 3 beta)
- BTK (Bruton tyrosine kinase)
- SH2D1A (SH2 domain containing 1A)
- LEPR (leptin receptor)
- CD40LG (CD40 ligand)
- FCGR3A (Fc gamma receptor IIIa)
- BRAF (B-Raf proto-oncogene, serine/threonine kinase)
- RAG2 (recombination activating 2)
- LIG4 (DNA ligase 4)
- PTPN22 (protein tyrosine phosphatase non-receptor type 22)
- SERPINA1 (serpin family A member 1)
- JAK3 (Janus kinase 3)
- RAG1 (recombination activating 1)
- WAS (WASP actin nucleation promoting factor)
- IL2RG (interleukin 2 receptor subunit gamma)
- IFNG (interferon gamma)
- DCLRE1C (DNA cross-link repair 1C)
- UNG (uracil DNA glycosylase)
- C5 (complement C5)
- XIAP (X-linked inhibitor of apoptosis)
- ZBTB24 (zinc finger and BTB domain containing 24)
- AICDA (activation induced cytidine deaminase)
- KRAS (KRas proto-oncogene, GTPase)

Gene set: Immunologic Deficiency Syndromes
